protein/peptide accumulation: abnormal
Candida albicans SC5314, Candida Genome Database phenotype annotations

Abundance of a specified peptide/protein; production to a certain level.

Genes whose perturbation gives this phenotype (4):
- CWR1: reduction of function, homozygous diploid, classical genetics, ltruncation mutant fails to form punctate patches at the PM PMID:39611854
- FRP3 (putative ammonium permease): null, homozygous diploid, classical genetics, mutant lacks expression of Ato1-GFP and Ato2-GFP PMID:42383011
- SSN3 (cyclin-dependent serine/threonine protein kinase): null, homozygous diploid, classical genetics, lacks ubiquitin-mediated degradation of Hap43p PMID:37227051
- RPN4 (stress-regulated transcription factor): null, homozygous diploid, classical genetics, accumulation of ubiquitinated proteins due to low proteasome activity PMID:37075064
